Gene list: Phenol
Species: Homo sapiens
Database: Harmonizome dataset CTD Gene-Chemical Interactions
Description: An organic hydroxy compound that consists of benzene bearing a single hydroxy substituent. The parent of the class of phenols. (Chemical Entities of Biological Interest Ontology, CHEBI_15882)
Link: http://ctdbase.org/detail.go?type=chem&acc=D019800
Set type: chemical
Association: gene-chemical associations by manual literature curation
Measurement: association by literature curation

Genes (23):
AFP, IL1A, TNF, CXCL8, ALB, UGT1A6, CCNA2, CYP1A2, EPHX1, H2AX, TJP1, TFRC, CALCA, CLDN1, GJA1, NQO1, CYP1A1, IL1B, MPO, PRKDC, PNPLA6, CYP4F3, CYP2E1
